GO term: positive regulation of calcitonin secretion
Species: Mus musculus
Database: Gene Ontology annotations
Description: Any process that activates or increases the frequency, rate or extent of calcitonin secretion.
Identifier: GO:1904364
Synonyms: up regulation of calcitonin secretion; up-regulation of calcitonin secretion; upregulation of calcitonin secretion
Parent terms: is a positive regulation of peptide hormone secretion; is a regulation of calcitonin secretion
Regulates: positively regulates calcitonin secretion
Aspect: biological process
Evidence codes: ISO sequence orthology

Genes annotated directly (2):
- Ptger3 (prostaglandin E receptor 3 (subtype EP3)): involved in, ISO
- Ptger4 (prostaglandin E receptor 4 (subtype EP4)): involved in, ISO
